microRNA: cel-miR-84
Species: Caenorhabditis elegans
Database: miRecords validated targets

Validated targets (1):
- let-60 (Ras protein let-60): PMID 15766527
